Organism: Homo sapiens
Source: Probes & Drugs

Targets (4):
- HSP-16.2: biochemical pActivity 4.36
- PHKA2 (phosphorylase kinase regulatory subunit alpha 2): biochemical pActivity 4.85
- SKN-1: biochemical pActivity 5.0
- SMN1 (survival of motor neuron 1, telomeric): biochemical pActivity 4.45

Compound: CL-75900
